Transcription factor: unc-62 (Homeobox protein unc-62)
Species: Caenorhabditis elegans
Database: TFLink, small- and large-scale evidence

Targets (1660):
fat-3, trhr-1, atp-6, zip-2, prp-19, cpt-4, zip-6, wip-1, spp-4, ttc-7, unc-112, fer-1, ttm-1, allo-1, cas-1, acl-7, nhr-1, rpl-9, gpx-1, ima-3, clec-50, sfxn-1.5, malt-1, glit-1, lrk-1,
rps-28, asm-2, hsp-16.2, skn-1, bath-44, let-23, imp-2, atg-2, irg-2, ppm-1.A, snf-11, sid-3, txt-13, aka-1, rad-50, rsu-1, sto-1, hyls-1, ugt-50, mog-1, akap-1, smp-1, gst-22, pqn-78, mog-4,
snr-6, ads-1, glo-1, mocs-1, apl-1, let-383, rpl-7A, gck-1, egl-44, let-70, attf-2, nkat-3, lir-1, arf-1, jmjd-4, dhs-25, sta-1, cyn-5, cox-6B, dhs-26, ppgn-1, rpn-5, tub-2, fbxc-29, tba-2,
grk-1, kin-14, cJTB-like, mrpl-28, nhr-3, chpf-1, atgp-1, let-526, ost-1, clec-221, acs-1, bgal-2, lea-1, sec-61.G, bmy-1, rhi-1, bigr-1, asp-4, pacs-1, grl-15, tag-243, ugt-29, clec-240, sma-1, iff-2,
snap-1, hlh-4, str-176, swt-4, aex-5, zip-9, bris-1, CYTB, syf-2, ifbp-1, skr-3, clc-1, cest-28, dod-6, pqn-70, mrps-31, hpo-34, pab-2, oatr-1, dip-2, hsp-110, unc-33, pri-2, ppm-2, crt-1,
sgk-1, nhr-8, fbxa-63, mlcd-1, fbxa-137, tent-5, ucr-2.2, pxn-1, nfm-1, mob-3, eif-1, spat-3, gba-4, his-2, acl-5, del-10, lbp-1, set-21, srh-89, slc-25A42, tag-52, fbxa-138, unc-18, app-1, nhr-99,
tap-1, let-2, ubxn-6, efhd-1, SRP54, atx-2, tbx-2, aqp-4, cest-4, plp-1, acdh-9, ugt-64, vps-24, ntl-2.1, acs-4, ipla-1, nlt-1, unc-11, zip-1, shc-1, ltah-1.1, fbxb-58, gcy-28, mrps-7, ech-9,
spp-18, rps-20, mut-15, czw-1, eat-16, sur-7, nhr-135, srx-125, rps-11, test-1, clec-78, bath-36, clec-8, eas-1, inx-7, ras-2, cyk-1, smr-1, rpn-2, tbb-1, rps-26, fbxa-24, ent-4, rfp-1, mif-4,
atf-4, cpn-1, zip-11, C15C8.7, pro-1, ttr-48, sop-2, nmgp-1, ell-1, lron-15, lipl-5, trpp-10, cyp-13A5, lem-3, ncx-6, sre-48, ifp-1, rpl-38, pho-13, set-26, dhs-21, elt-2, txt-14, pfkb-1.1, hsp-17,
let-607, acs-7, cup-2, acs-14, sptl-1, srbc-3, ddx-17, rib-2, vha-8, oac-50, scc-1, rpl-10L, lev-9, smgl-1, fbxc-19, fbxa-55, dpy-22, mau-2, str-180, lact-2, oac-20, cnk-1, asic-2, atg-18, epg-7,
papl-1, del-5, sgt-1, tasp-1, phb-2, unc-95, cnb-1, lpin-1, dld-1, unc-69, chil-23, pygl-1, mth-2, set-2, sym-4, kin-4, hgap-1, acbp-6, msra-1, sdz-6, epg-9, adah-1, eef-1B.2, hpo-11, nrde-4,
plin-1, valv-1, kvs-5, mans-3, sod-4, rpb-8, ptr-15, abhd-3.2, ttr-51, rpl-18A, eif-3.H, lys-8, hlh-1, cnp-3, vit-4, cls-2, mrps-6, cyd-1, pitr-1, cnc-5, ttr-46, srx-5, ptrn-1, dod-19, ugt-33,
mthf-1, clec-264, snb-1, nap-1, nhr-256, mtl-1, let-711, nhr-178, zyg-11, cmk-1, erfa-3, twk-31, fkb-6, dct-11, ile-2, ccch-1, cest-27, sucl-1, rpi-2, clec-140, pck-1, jmjd-1.2, his-1, unc-50, kars-1,
poml-3, nhr-114, vit-2, sms-2, rps-15, clec-75, clec-196, rsp-7, prmt-6, fau-1, gst-13, nog-1, wht-7, clec-63, bcc-1, rps-12, fce-2, ensa-1, sbp-1, btb-16, npr-23, acl-2, unc-49, ztf-7, pmp-5,
afmd-1, cbp-1, unc-87, spe-17, vha-12, aqp-11, mpst-3, lsm-6, ccz-1, taf-4, spc-1, hsp-1, ugt-22, cpi-2, dnpp-1, alh-3, unc-105, act-3, slcr-46.1, gst-20, scl-2, znf-598, fshr-1, eif-3.B, mig-10,
ceh-99, serp-1.2, lin-17, ctsa-1.2, cyc-1, clh-5, rilp-1, ltah-1.2, isp-1, dim-1, fbxb-88, gld-2, nfx-1, mnk-1, smg-1, gon-2, idhg-2, inx-16, egg-3, cku-70, ckb-4, mdl-1, asp-13, ctf-4, ears-1,
gln-1, xnd-1, cgh-1, ubql-1, ppat-1, eif-1.A, lin-52, ndg-4, nspa-9, lec-11, rbx-1, suca-1, cdk-7, epg-5, ets-4, cebp-1, ivd-1, nola-3, pat-3, ttll-9, ncs-2, vps-50, cgt-3, tir-1, gpd-2,
cgt-2, hach-1, pgp-1, lec-6, odc-1, srh-35, algn-10, islo-1, pkc-2, nasp-2, fah-1, acp-7, tmbi-4, ztf-13, rpl-14, bath-2, npp-6, ndfl-4, icd-1, kbp-4, hif-1, cest-9.2, egl-30, mrpl-55, ifc-2,
acl-4, gpcp-1, tba-1, pak-1, lec-2, hint-3, pot-3, syx-2, lin-23, str-264, gbb-2, pry-1, vit-1, scc-2, cdc-6, sre-47, aqp-2, sec-24.2, lpd-7, snt-2, spk-1, hmg-1.2, saeg-2, hgo-1, ddp-1,
gcy-31, prk-1, cul-1, mai-2, hrpr-1, sftb-1, sdc-2, rme-1, ima-1, zig-9, taf-5, ari-2, sri-19, cld-9, C51G7.1, htz-1, rpl-12, cytb-5.1, str-135, him-8, oac-54, tim-1, crp-1, lgg-1, xdh-1,
slrp-1, fbxa-26, nhr-62, mig-13, nhr-57, misc-1, hrpa-1, fbxa-147, acdh-7, kin-20, gsp-1, num-1, rpl-11.2, eat-6, asp-9, glo-3, snx-6, apa-2, etr-1, gst-29, simr-1, ins-12, elo-5, fbxa-3, srw-86,
cpna-3, dhs-4, unc-108, anmt-1, lips-5, dpy-11, rfc-4, fbxa-6, mex-1, vps-36, cyp-33E3, icd-2, nhr-105, zfp-3, smcr-8, pmp-3, clec-41, pgph-3, cnnm-2, tig-3, air-1, cdc-14, pabp-2, crh-2, dhhc-10,
gpcp-2, trap-3, dpyd-1, itx-1, ostf-4, tkt-1, ND2, sqst-5, spds-1, lys-1, alx-1, cash-1, srh-237, cyb-1, tcl-2, egl-9, unc-14, scl-27, cox-6A, nhr-119, ttll-5, mig-5, unc-83, ifet-1, pgap-3,
maa-1, ins-39, unc-116, gid-8, nmat-2, gut-2, lfe-2, wwp-1, mtm-3, rpl-24, madf-6, ifd-2, nduf-2.2, ify-1, ceh-20, spp-1, ufbp-1, adk-1, lin-49, glr-6, shk-1, pqn-42, spd-5, daf-14, nhr-69,
ulp-4, sax-2, frm-10, maph-1.1, ugt-30, acl-6, srr-10, rpl-37A, cisd-1, cye-1, cox-5B, ego-1, scpl-3, asp-14, nhl-2, ekl-4, srh-2, cpr-6, unc-76, scyl-1, smu-1, alg-1, vamp-8, klp-11, dod-23,
cept-2, unc-23, atf-7, pbrm-1, bgal-1, gst-7, twk-28, npr-13, rpb-3, twk-43, obr-1, lpr-3, alg-2, ddo-2, frm-4, sri-39, mms-19, hpo-13, sld-2, lin-39, pqn-79, taf-12, hpo-8, lsy-12, phf-34,
lin-9, clec-84, fbxa-15, fip-4, lmp-1, nuo-1, vem-1, ahsa-1, dyn-1, pept-1, inft-2, hum-8, twk-5, lpr-4, pqn-21, hmgs-1, cest-10, nurf-1, fbxa-51, cbs-1, twf-2, nucb-1, cct-1, vgln-1, gpdh-1,
slc-17.5, let-19, ttr-17, pqn-59, nhr-142, pfs-2, haf-9, vha-14, egg-5, eef-1B.1, lap-2, sir-2.2, noca-1, ceh-38, clec-186, tag-278, ugt-55, cpl-1, cest-25, arp-1, praf-3, ubc-3, cpf-1, gsa-1, adm-2,
acdh-12, rsp-1, pha-2, cpt-2, eat-17, ints-4, nol-16, lect-2, cbl-1, dnj-5, tos-1, mrp-3, cgp-1, emb-1, cct-5, pcp-1, shpk-1, nhr-35, dnj-29, hmp-1, bar-1, smc-6, dlg-1, tag-131, col-74,
unc-43, rpn-13, his-48, zipt-11, inx-15, ppk-3, cav-2, nspf-1, rsp-2, lin-15B, pals-2, rps-13, tag-353, pdi-2, snr-3, col-13, mboa-2, lem-4, clec-64, gbb-1, cyc-2.1, ucp-4, unc-40, rpa-2, tsp-2,
ugt-47, elo-1, alh-12, zip-10, lsm-7, arrd-19, dpf-3, ain-1, plc-3, let-805, acl-8, aakb-1, crh-1, erd-2.2, pkg-2, dct-16, taf-11.2, kgb-1, ugt-12, rde-12, atp-3, hum-5, myrf-1, ugtp-1, fahd-1,
wdr-23, timm-23, ceh-79, srh-70, npr-30, abl-1, wapl-1, srlf-1, tag-234, rpl-3, soc-2, ins-7, rsp-6, rpl-15, rbd-1, lron-8, cts-1, ife-4, pqn-54, irx-1, lpr-2, vit-6, dvc-1, bet-2, pkc-1,
ergi-3, igcm-4, egl-27, pmt-2, gtl-1, rps-10, ttr-45, cdc-48.1, dnj-13, dur-1, mars-1, ints-11, srh-17, drd-1, chd-7, gcy-33, vha-6, mev-1, sdz-11, hpo-15, lron-7, catp-5, uggt-1, fib-1, dpff-1,
srv-1, dgat-2, fbxa-29, dpy-31, tmd-2, rpsa-1, dhrs-4, disl-2, tag-321, kle-2, ugt-4, rpl-26, imb-1, mlk-1, mbk-2, alkb-7, mel-32, pfkb-1.2, unc-73, hsd-3, pgph-2, arrd-3, ptr-24, sli-1, rps-7,
lmp-2, ept-1, snr-4, gst-5, hars-1, gcy-35, drr-2, ikke-1, cpf-2, ugt-24, ceh-37, oga-1, pde-4, sucl-2, tlk-1, jtr-1, srh-269, aqp-10, mel-26, kat-1, calu-1, nrf-6, clsp-1, smd-1, alp-1,
act-1, hrpf-1, ech-2, rpl-10a, unc-27, frg-1, knl-2, sms-1, set-4, nprt-1, pssy-1, kgb-2, cnc-1, grl-10, vps-60, hat-1, fbxa-150, fbxa-27, dnj-20, zip-5, ugt-49, ekl-5, snpc-3.4, chst-1, stdh-4,
ttr-53, nipi-3, sfxn-5, rmd-2, sma-10, lec-8, ttr-29, rab-5, xbx-9, cct-8, ceeh-1, hst-2, fat-6, btbd-10, lsy-22, agl-1, math-33, fpn-1.2, sptl-2, eef-2, try-10, srr-6, nhr-48, cfim-1, cest-5.1,
tag-294, mif-3, vha-1, elo-6, cah-5, irld-7, tatn-1, sptl-3, mab-21, nhr-17, trap-2, pfd-1, sup-17, mig-1, fbxa-89, rps-19, clec-62, plc-2, ttm-5, dlat-1, dhs-3, sulp-8, dyf-1, ampd-1, upb-1,
mec-10, his-3, bckd-1A, alh-8, tbck-1, asb-2, cosa-1, rab-10, mekk-3, tag-267, lev-8, mdt-6, madf-11, lact-4, hil-7, rpl-39, pafo-1, tbg-1, rpn-3, ltrpc2, npa-1, unc-62, aakg-5, srd-44, mak-2,
nhr-247, ets-5, vab-19, ccr-4, egal-1, rpl-35, cct-7, gst-42, vdac-1, rbm-7, ND3, cdf-2, daf-22, ttc-4, ceh-40, cct-2, pqn-24, cap-2, rpl-6, endu-1, rpl-22, imb-3, nhr-49, hog-1, lec-10,
rpl-21, fbxa-176, bag-1, mut-16, clec-89, ufd-3, ttr-49, larp-1, pmt-1, dpm-3, sem-5, nkb-1, ncs-3, polq-1, psa-3, flcn-1, rig-6, lgc-32, pho-9, hmit-1.3, sma-2, nxf-1, eor-2, cest-16, cav-1,
sop-3, pigl-1, ttr-37, enpl-1, epc-1, polh-1, seip-1, hpo-9, cdc-42, rps-18, haf-2, fbxa-134, cccp-1, hprt-1, cyp-35A2, ndk-1, trap-1, pcf-11, fust-1, mmcm-1, pyk-1, unc-70, try-5, drap-1, crml-1,
hrpu-1, tba-5, rpl-31, pdi-6, jmjd-3.3, egl-13, eef-1A.1, pak-2, sav-1, acox-1.1, ubxn-3, gmps-1, unc-16, ceh-60, pqn-92, hacd-1, daf-3, baz-2, acy-3, nath-10, aars-1, pcrg-1, mvb-12, lbp-7, npp-7,
fli-1, mrpl-15, his-72, miz-1, tba-4, ahcy-1, pdhk-2, srj-29, dhhc-1, ND4, faah-2, col-63, daf-16, slc-25A37, rsp-5, clec-51, nhx-2, ire-1, dhhc-4, lec-1, unc-94, cdd-1, flr-4, cyp-13A2, pigm-1,
ugt-46, atad-3, mob-2, cpr-1, rin-1, nhr-80, pfn-2, bckd-1B, math-14, rab-18, scav-4, sdha-1, clec-150, ptp-3, fbxa-145, exos-2, ctc-2, rpb-11, tbcd-1, vab-10, ruvb-2, snf-7, unc-59, nrde-2, ncl-1,
atp-1, ttr-44, pigb-1, pcn-1, mpk-2, ech-1.2, mrck-1, cpz-1, cpr-3, nhr-68, rpl-36A, haf-7, tmed-10, lin-54, clec-83, prx-6, exc-15, rpl-35A, snrp-40.1, sptf-2, ins-11, ubc-6, sec-61.A, rabn-5, fbxa-60,
tomm-20, nhr-58, ile-1, jac-1, nhr-76, pals-24, dur135, emre-1, hlh-13, fipp-1, pxmp-4, zip-3, otub-2, fbxa-59, pptr-1, nuc-1, peb-1, rps-4, rfip-1, fitm-2, set-16, dnj-9, mig-38, cam-1, mtx-1,
asg-2, pdi-3, apy-1, spp-14, sco-1, ears-2, clu-1, him-1, lst-6, srh-83, rsks-1, gbh-2, cest-13, ver-4, pdi-1, twk-26, oac-14, nid-1, paqr-1, rfc-1, aagr-2, par-5, sqv-3, dep-1, xbp-1,
syx-5, mtcu-2, ocr-3, sec-16A.2, riok-1, pqn-87, tsp-21, unk-1, cyp-13A8, ttr-16, fntb-1, strl-1, pyk-2, par-2, aak-2, atf-6, tag-266, clec-168, atg-16.2, larp-5, aat-4, oac-57, dhs-2, clec-265, vit-3,
mdt-1.2, sti-1, tmem-131, ntl-2.2, irg-4, acs-22, sgca-1, rft-2, eif-3.C, mdf-1, klo-1, alg-5, eef-1G, clic-1, btb-17, ttr-36, rpl-23A.2, fbxa-74, idh-1, zip-12, sma-5, CelDi5, saeg-1, spe-46, ND5,
pho-1, ipla-6, rpy-1, atgl-1, met-1, ptc-1, swah-1, lin-28, hen-1, tag-65, fbxb-85, hsp-90, rog-1, rbg-3, tbc-14, rnt-1, rpn-8, rom-1, ent-7, thn-1, dnc-1, lmd-2, sre-23, pyp-1, gst-12,
fbxb-72, act-5, sid-2, ugt-20, ND1, pmk-3, cey-1, cpr-4, clec-100, gap-2, prk-2, din-1, sec-61.B, coq-1, bath-25, aip-1, pxd-1, rnst-2, vhp-1, lmd-3, trpp-12, nhr-255, plpp-1.3, efl-3, pcp-3,
uba-1, knl-3, rom-4, nhr-32, nstp-10, pms-2, twk-23, gmeb-1, puf-9, lys-2, kri-1, wrm-1, hlb-1, clec-72, sym-3, ugt-39, immt-1, hpo-29, ceclc-5, eea-1, tes-1, hpk-1, uggt-2, tbc-6, gst-36,
pat-10, lem-2, cel-1, sup-9, dod-3, mom-1, nhr-66, uda-1, ugt-53, tag-325, aco-2, rnf-1, rps-3, hsp-3, cyp-33C6, aps-2, cki-2, jun-1, hyl-2, mans-1, zfp-1, hsp-60, math-10, nmad-1, hrg-1,
pas-4, rnf-145, pqn-18, bcl-11, spp-3, lec-7, myrf-2, fard-1, tctn-1, pcp-5, idhg-1, anmt-2, haf-3, akt-2, orc-5, nhr-88, fic-1, cpsf-1, idh-2, pgk-1, trm-2A, szy-20, spp-8, fbxc-58, fbxa-4,
aqp-9, tftc-1, rpn-9, frl-1, tmem-107, cyp-33C7, ufd-2, unc-115, hlh-30, ints-1, nep-22, sel-2, dnj-1, aqp-1, lrp-1, tra-1, dnj-12, abu-13, clec-170, dhc-3, stc-1, hex-3, chat-1, nex-1, pud-3,
tlp-1, vps-32.1, ttr-23, bra-1, dnj-16, mrpl-23, hal-3, dhs-8, ubq-2, ugt-44, rps-23, tre-2, cey-4, icl-1, ifo-1, blmp-1, pes-9, sol-1, cpin-1, orai-1, coa-7, ugt-54, srz-62, elp-1, fdgt-1,
pct-1, pinn-1, tag-340, mai-1, pha-4, ftn-1, kqt-2, daf-36, gln-3, dct-6, pcaf-1, odr-4, nhr-78, mrps-21, hizr-1, rhy-1, cdc-7, nhr-64, rbc-2, srw-89, plrg-1, cyn-7, vit-5, idha-1, dct-18,
ctc-1, lars-1, cgr-1, ucr-2.1, glrx-10, ncr-1, pfd-5, thn-2, scl-3, phm-2, ssp-10, mogs-1, gcst-1, hmg-1.1, mup-2, cup-14, ran-4, hrg-3, lin-66, epn-1, rheb-1, mrp-5, lin-59, nhr-180, lst-5,
rpn-6.1, ceh-13, max-2, rga-1, gfi-2, brc-1, gob-1, gst-27, dlc-1, sor-3, asp-12, vps-25, cyp-37B1, rpl-4, nhr-31, unc-60, cogc-6, math-34, asp-2, nhr-232, tnt-2, ugt-62, rocf-1, lmd-1, osta-3,
ilys-5, sft-4, ugt-41, rab-7, sph-1, acs-19, wve-1, dyf-2, aipl-1, nhr-40, cyp-35A5, rnf-121, gsp-2, csnk-1, aakg-1, mlck-1, sgn-1, mrpl-49, fubl-2, nhr-71, sqd-1, cpi-1, aex-4, fbxa-98, ctdh-1,
pqn-51, rps-3A, spp-5, efa-6, lin-36, nxt-1, pfas-1, vha-13, pgp-9, gldc-1, dpy-27, jhdm-1, hlh-11, srj-49, tbc-1, syd-2, ehs-1, frpr-5, rps-15A, col-160, try-3, fil-2, alh-4, rpac-19, kin-32,
pgp-8, duxl-1, fkh-7, pqn-39, srg-32, nhr-59, emc-1, kin-29, farl-11, ttn-1, dnj-14, nhr-56, klp-20, ska-3, vig-1, fbxa-54, nex-2, vrp-1, nhr-177, skr-19, ugt-51, acin-1, snx-1, wts-1, deb-1,
ubc-25, aat-3, rae-1, apb-1, npp-20, ogt-1, ubr-5, nspc-17, gstk-1, sdpn-1, ajm-1, scav-6, obr-3, sel-10, catp-2, ssq-1, ntl-11, swsn-3, lbp-5, smg-5, sur-5, unc-85, hsr-9, nsy-1, srbc-79,
pde-6, magu-2, fbxa-30, elo-3, mak-1, ckc-1, amt-4, mul-1, pqn-52, lgg-2, cest-3, ctc-3, klc-1, abts-3, fld-1, ret-1, sqv-8, cept-1, selt-1.1, did-2, clec-85, rps-29, clec-218, sma-9, ftt-2,
dpy-14, rga-8, cest-34, fzo-1, rpl-28, serp-1.1, ten-1, gpap-1, pcyt-2.1, vpr-1, sec-15, fzr-1, cdf-1, tmem-135, acr-12, pqm-1, npp-14, cox-5A, hst-6, eel-1, ets-10, let-767, pyc-1, pck-2, mcrs-1,
dpy-23, mdt-19, tat-4, dsh-2, nhr-34, let-522, usp-48, hum-4, lmn-1, sid-1
